Thiamine Deficiency
Homo sapiens, Enrichr library DisGeNET

Set type: genes associated with a disease
Resource: https://www.disgenet.org

Genes (9):
ABCC8, APP, KCNJ11, SERPINA1, SIM1, SLC19A2, SLC19A3, SLC35F3, TKT
